microRNA set: poly(A)+ mRNA export from nucleus
Species: Homo sapiens
Database: miEAA, miRPathDB GO Biological process mature

microRNAs (2):
- hsa-miR-144-3p
- hsa-miR-5681a
